Organism: Rattus norvegicus
Source: Gene Ontology annotations
Aspect: cellular component
Further genes annotated only to more specific terms: 813
Evidence codes: IBA biological aspect of ancestor; IDA direct assay; IEA electronic annotation; ISO sequence orthology

Genes annotated directly (6):
- Tomm20: located in, IEA; ISO
- Adap2 (ArfGAP with dual PH domains 2): located in, IDA PMID:12018390
- Ttc9 (tetratricopeptide repeat domain 9): is active in, IBA
- Slc25a20 (solute carrier family 25 member 20): is active in, IBA
- Fkbp8 (FKBP prolyl isomerase 8): is active in, IBA | located in, IEA; ISO
- Ucp1 (uncoupling protein 1): located in, IEA; ISO

Genes annotated directly: located in, ISO (5):
- Abcb6 (ATP binding cassette subfamily B member 6)
- Bik (BCL2-interacting killer)
- Cidea (cell death-inducing DFFA-like effector a)
- Hsd17b8 (hydroxysteroid (17-beta) dehydrogenase 8)
- Slc25a14 (solute carrier family 25 member 14)

Genes annotated directly: located in, IEA (9):
- Bnip3 (BCL2 interacting protein 3)
- Immt
- Bnip3l (BCL2 interacting protein 3 like)
- Cox5b (cytochrome c oxidase subunit 5B)
- Timm8a2
- Timm8b
- Timm10b
- Sdhd (succinate dehydrogenase complex subunit D)
- Timm8a1

GO term: mitochondrial envelope
The double lipid bilayer enclosing the mitochondrion and separating its contents from the cell cytoplasm; includes the intermembrane space.
Identifier: GO:0005740
Parent terms: is a organelle envelope; part of mitochondrion
Child terms with annotated genes: mitochondrial permeability transition pore complex (8); mitochondrial intermembrane space (90); mitochondrial membrane (782)
